Organism: Xenopus laevis
Source: Gene Ontology annotations
Aspect: biological process
Evidence codes: IEA electronic annotation

Genes annotated directly: acts upstream of or within, IEA (13):
bmp4.S myo7a.L pitx2.S lama5.L fbn3.L tcap.S col9a1.L bmp4.L fat3.S pak1.S fbn2.L tcap.L fat3.L

Further genes annotated to more specific terms (84):
- slc44a4.L (solute carrier family 44 member 4 L homeolog)
- ankrd11.L (ankyrin repeat domain 11 L homeolog)
- nav2.L (neuron navigator 2 L homeolog)
- eda.S (ectodysplasin A S homeolog)
- nrg1.L (neuregulin 1 L homeolog)
- sfrp5.L (secreted frizzled-related protein 5 L homeolog)
- phactr4.L (phosphatase and actin regulator 4 L homeolog)
- gdnf.L (glial cell derived neurotrophic factor L homeolog)
- wnt11.S (Wnt family member 11 S homeolog)
- qki.S (QKI, KH domain containing, RNA binding S homeolog)
- irx1.S (iroquois homeobox 1 S homeolog)
- dchs1.S (dachsous cadherin-related 1 S homeolog)
- sox9.L (SRY-box 9 L homeolog)
- tbx20.L (T-box 20 L homeolog)
- ctnnb1.S (catenin beta 1 S homeolog)
- wt1.S (WT1 transcription factor S homeolog)
- sobp.L (sine oculis binding protein homolog L homeolog)
- ift122.L (intraflagellar transport 122 L homeolog)
- has2.S (hyaluronan synthase 2 S homeolog)
- prox1.L (prospero homeobox 1 L homeolog)
- olfm1.S (olfactomedin 1 S homeolog)
- wnt6.S (Wnt family member 6 S homeolog)
- lrig3.S (leucine-rich repeats and immunoglobulin like domains 3 S homeolog)
- nipbl.L (NIPBL, cohesin loading factor L homeolog)
- six1.L (SIX homeobox 1 L homeolog)
- fat4.L (FAT atypical cadherin 4 L homeolog)
- fgf1.L (fibroblast growth factor 1 L homeolog)
- eda.L (ectodysplasin A L homeolog)
- sall1.L (spalt-like transcription factor 1 L homeolog)
- dll1.L (delta-like 1 L homeolog)
- not.L (notochord homeobox L homeolog)
- jag1.L (jagged 1 L homeolog)
- prdm15.L (PR domain 15 L homeolog)
- pax8.L (paired box 8 L homeolog)
- otx2.S (orthodenticle homeobox 2 S homeolog)
- wnt11b.L (wingless-type MMTV integration site family, member 11B L homeolog)
- ctnnb1.L (catenin beta 1 L homeolog)
- ambn.S (ameloblastin S homeolog)
- id2.L (inhibitor of DNA binding 2 L homeolog)
- ambn.L (ameloblastin L homeolog)
- nde1.S (nudE neurodevelopment protein 1 S homeolog)
- lhx1.L (LIM homeobox 1 L homeolog)
- MGC75582.L (MGC75582, possible similarity to act2 L homeolog)
- fat4.S (FAT atypical cadherin 4 S homeolog)
- actc1.L (actin, alpha, cardiac muscle 1 L homeolog)
- tcf21.L (transcription factor 21 L homeolog)
- foxn4.S (forkhead box N4 S homeolog)
- not.S (notochord homeobox S homeolog)
- pdzk1ip1.S (pdzk1 interacting protein 1 S homeolog)
- sall4.L (spalt-like transcription factor 4 L homeolog)
- celsr2.L (cadherin EGF LAG seven-pass G-type receptor 2 L homeolog)
- dll1.S (delta-like 1 S homeolog)
- ankrd11.S (ankyrin repeat domain 11 S homeolog)
- agtpbp1.L (ATP/GTP binding carboxypeptidase 1 L homeolog)
- hey1.S (hes related family bHLH transcription factor with YRPW motif 1 S homeolog)
- fgf9.S (fibroblast growth factor 9 S homeolog)
- phactr4.S (phosphatase and actin regulator 4 S homeolog)
- ctnna2.L (catenin alpha 2 L homeolog)
- adprhl1.S (ADP-ribosylhydrolase like 1 S homeolog)
- irx3.L (iroquois homeobox 3 L homeolog)
- acta1.L (actin, alpha 1, skeletal muscle L homeolog)
- irx1.L (iroquois homeobox 1 L homeolog)
- irx5.L (iroquois homeobox 5 L homeolog)
- sox9.S (SRY-box 9 S homeolog)
- fkbp1a.L (FKBP prolyl isomerase 1A L homeolog)
- notch3.L (notch 3 L homeolog)
- stat3.L (signal transducer and activator of transcription 3 gene 1 L homeolog)
- id2.S (inhibitor of DNA binding 2 S homeolog)
- crx.S (cone-rod homeobox S homeolog)
- acta2.S (actin alpha 2, smooth muscle S homeolog)
- mecom.S (MDS1 and EVI1 complex locus S homeolog)
- ern1.L (endoplasmic reticulum to nucleus signaling 1 L homeolog)
- sall1.S (spalt-like transcription factor 1 S homeolog)
- tdrd7.L (tudor domain containing 7 L homeolog)
- setdb2.S (SET domain bifurcated 2 S homeolog)
- fgf8.L (fibroblast growth factor 8 L homeolog)
- crx.L (cone-rod homeobox L homeolog)
- vsx1.L (visual system homeobox 1 L homeolog)
- cirbp.L (cold inducible RNA binding protein L homeolog)
- mmp13l.L (matrix metallopeptidase 13 (collagenase 3) like L homeolog)
- hes2.L (hes family bHLH transcription factor 2 L homeolog)
- edil3.L (EGF like repeats and discoidin domains 3 L homeolog)
- nipbl.S (NIPBL, cohesin loading factor S homeolog)
- rbpms2.S (RNA binding protein with multiple splicing 2 S homeolog)

GO term: animal organ morphogenesis
Morphogenesis of an animal organ. An organ is defined as a tissue or set of tissues that work together to perform a specific function or functions. Morphogenesis is the process in which anatomical structures are generated and organized. Organs are commonly observed as visibly distinct structures, but may also exist as loosely associated clusters of cells that work together to perform a specific function or functions.
Identifier: GO:0009887
Parent terms: is a anatomical structure morphogenesis; part of animal organ development
Child terms with annotated genes: heart morphogenesis (14); odontogenesis (4); embryonic organ morphogenesis (29); muscle organ morphogenesis (1); animal organ formation (6); skeletal system morphogenesis (7); brain morphogenesis (1); trabecula formation (1); bone morphogenesis (2); lung morphogenesis (1); kidney morphogenesis (17); pancreas morphogenesis (1); mesenchyme morphogenesis (6); sensory organ morphogenesis (28)
